secretin receptor activity
Rattus norvegicus, Gene Ontology annotations

Combining with secretin to initiate a change in cell activity.

Identifier: GO:0015055
Parent terms: is a G protein-coupled receptor activity
Aspect: molecular function
Evidence codes: IBA biological aspect of ancestor; IDA direct assay; IEA electronic annotation; ISO sequence orthology

Genes annotated directly (1):
- Sctr (secretin receptor): enables, IDA PMID:1646711; IBA; IEA; ISO
